Organism: Macaca mulatta
Source: Gene Ontology annotations
Aspect: molecular function
Evidence codes: IEA electronic annotation

Genes annotated directly (1):
- DUS1L: enables, IEA

GO term: tRNA-dihydrouridine16 synthase activity
Catalysis of the reaction: a 5,6-dihydrouracil16 in tRNA + NAD(P) = H+ + a uracil16 in tRNA + NAD(P)H.
Identifier: GO:0102262
Parent terms: is a tRNA dihydrouridine synthase activity
